Organism: Homo sapiens
Source: Alliance of Genome Resources disease annotations
Evidence codes: IAGP association of genotype and phenotype; IEA electronic annotation

Associated genes (3):
- NSD2 (nuclear receptor binding SET domain protein 2): implicated via orthology, IEA based on NSD (Dme)
- NSD1 (nuclear receptor binding SET domain protein 1): implicated via orthology, IEA based on NSD (Dme) | implicated, IAGP
- NSD3 (nuclear receptor binding SET domain protein 3): implicated via orthology, IEA based on NSD (Dme)

Disease: Sotos syndrome
A syndrome that occurs rarely and is characterized by excessive physical growth during the first 2 to 3 years of life and that has material basis in heterozygous mutation in the NSD1 gene or deletion in the chromosome region 5q35 that includes the NSD1 gene.
Identifier: DOID:0112103
Synonyms: cerebral gigantism; cerebral gigantisms; chromosome 5q35 deletion syndrome; NSD1-RELATED CONDITION; NSD1-RELATED DISORDERS; Soto's syndrome
Parent terms: is a autosomal dominant disease; is a chromosomal disease; is a syndrome; is a Multiple Abnormalities
